Set: vim
Species: Homo sapiens
Database: Harmonizome dataset GeneRIF Biological Term Annotations
Description: vimentin. This gene encodes a member of the intermediate filament family. Intermediate filamentents, along with microtubules and actin microfilaments, make up the cytoskeleton. The protein encoded by this gene is responsible for maintaining cell shape, integrity of the cytoplasm, and stabilizing cytoskeletal interactions. It is also involved in the immune response, and controls the transport of low-density lipoprotein (LDL)-derived cholesterol from a lysosome to the site of esterification. It functions as an organizer of a number of critical proteins involved in attachment, migration, and cell signaling. Mutations in this gene causes a dominant, pulverulent cataract.[provided by RefSeq, Jun 2009] (NCBI Entrez Gene Database, 7431)
Set type: biological term
Association: gene-biological term associations from literature-supported statements describing functions of genes
Measurement: association by literature curation

Genes (17):
TWF1, CAPN2, VIM, PGR, ESR1, SVIP, VCP, EOMES, SYVN1, TWIST1, GDF15, CEACAM5, TMEFF2, POU4F2, HSPA2, ZNF154, HOXA9
